Organism: Homo sapiens
Source: TFLink, small- and large-scale evidence (part 1 of 2)

Targets (4495):
AAMDC, AAR2, AARSD1, AASDH, ABCA3, ABCA5, ABCA8, ABCB10, ABCC3, ABCD2, ABCD3, ABCD4, ABCG1, ABHD10, ABHD12, ABHD13, ABHD15, ABHD17B, ABHD18, ABHD3, ABI2, ABITRAM, ABL1, ABL2, ABRACL,
ABT1, ACAA1, ACACA, ACAD8, ACADM, ACADS, ACADSB, ACADVL, ACAP2, ACAT1, ACBD3, ACBD5, ACBD6, ACER3, ACIN1, ACKR2, ACLY, ACO1, ACOT13, ACOX1, ACP2, ACSF2, ACSL3, ACSL4, ACTA2,
ACTL6A, ACTN3, ACTN4, ACTR1A, ACTR1B, ACTR2, ACTR3, ACTRT3, ACVR1, ACVR1B, ACYP2, ADAM10, ADAM15, ADAM17, ADAM22, ADAM9, ADAMTS1, ADAMTS10, ADAMTS15, ADAMTS3, ADAMTS5, ADAMTS6, ADAP2, ADAR, ADAT1,
ADAT2, ADCK5, ADGRF1, ADGRF3, ADGRG1, ADGRG6, ADHFE1, ADIPOR2, ADISSP, ADK, ADM, ADNP, ADORA2A, ADPRHL1, ADRA1B, ADSL, ADSS2, AFAP1, AFF1, AFF4, AFG2A, AFG3L2, AFMID, AGBL2, AGBL3,
AGGF1, AGL, AGPAT4, AGPS, AGTPBP1, AGTRAP, AHCTF1, AHCY, AHCYL1, AHCYL2, AHI1, AHNAK, AHSA2P, AIP, AIRIM, AJUBA, AK2, AK5, AKAP1, AKAP11, AKAP6, AKAP7, AKAP9, AKIP1, AKIRIN2,
AKNAD1, AKR1D1, AKT1S1, ALAD, ALCAM, ALDH16A1, ALDH1B1, ALDH3A1, ALDH3A2, ALDH7A1, ALDH9A1, ALDOA, ALG10, ALG12, ALG14, ALG5, ALG6, ALG9, ALKBH5, ALOXE3, ALPK1, ALPK2, ALYREF, AMACR, AMBRA1,
AMD1, AMN1, AMOTL1, AMPD3, ANAPC16, ANAPC2, ANAPC4, ANAPC5, ANG, ANGEL2, ANGPTL4, ANK3, ANKAR, ANKH, ANKHD1, ANKHD1-EIF4EBP3, ANKIB1, ANKMY2, ANKRA2, ANKRD11, ANKRD13C, ANKRD13C-DT, ANKRD13D, ANKRD16, ANKRD17,
ANKRD18A, ANKRD18B, ANKRD28, ANKRD34A, ANKRD40, ANKRD42, ANKRD46, ANKRD49, ANKRD52, ANKS1A, ANKS1B, ANKZF1, ANLN, ANO10, ANO3, ANO6, ANO8, ANP32E, ANTXRL, ANXA1, ANXA11, ANXA2, ANXA2R, ANXA5, AP1AR,
AP1S2, AP2A1, AP3B1, AP3D1, AP3M1, AP3S2, AP4B1, AP4E1, AP4M1, AP5M1, APAF1, APEH, APEX1, API5, APIP, APLF, APOA2, APOLD1, APOO, APPBP2, APPL1, APPL2, APTX, AQP5, AQR,
ARB2A, AREL1, ARF1, ARF3, ARF6, ARFGEF2, ARFIP1, ARFRP1, ARGLU1, ARHGAP1, ARHGAP10, ARHGAP18, ARHGAP24, ARHGAP26, ARHGAP28, ARHGAP5, ARHGEF11, ARHGEF12, ARHGEF37, ARHGEF39, ARID1A, ARID2, ARID3B, ARID4A, ARID4B,
ARID5B, ARIH1, ARIH2, ARL1, ARL14EP, ARL15, ARL17A, ARL2BP, ARL3, ARL4A, ARL5B, ARL6, ARL6IP1, ARL6IP5, ARL6IP6, ARMC1, ARMC10, ARMC7, ARMC8, ARMC9, ARMH1, ARMH4, ARNT, ARPC1A, ARPC2,
ARPC5, ARPC5L, ARRDC3, ARSJ, ARSK, ASAP3, ASB3, ASB6, ASB7, ASCC1, ASCC2, ASCC3, ASF1A, ASF1B, ASH1L, ASPH, ASPSCR1, ASXL1, ASXL2, ATAD2, ATAD2B, ATAD3B, ATF2, ATF6, ATF7,
ATF7-NPFF, ATF7IP, ATG101, ATG12, ATG13, ATG16L2, ATG2A, ATG4C, ATG5, ATG9A, ATIC, ATL1, ATL2, ATOSB, ATOX1, ATP13A4, ATP2B1, ATP2C1, ATP5F1A, ATP5F1D, ATP5F1E, ATP5MC1, ATP5MC2, ATP5MK, ATP5PO,
ATP6V0A1, ATP6V0D1, ATP6V0E1, ATP6V1A, ATP6V1C1, ATP6V1F, ATP6V1G1, ATP6V1H, ATPSCKMT, ATR, ATRIP, ATXN1, ATXN2, ATXN2L, ATXN7L1, ATXN7L3, ATXN7L3B, AUNIP, AURKA, AURKB, AUTS2, AVL9, AVPI1, AXL, AZI2,
B3GALNT2, B3GAT3, B4GALT1, B4GALT5, B4GAT1, B9D1, BAG1, BAG2, BAG3, BAG4, BAHCC1, BANF1, BAP1, BARD1, BAX, BAZ2A, BAZ2B, BBIP1, BBLN, BBOF1, BBS10, BBS12, BBS4, BBS7, BCAP29,
BCAR3, BCAT2, BCDIN3D, BCKDHB, BCL2L11, BCL2L12, BCL2L13, BCL2L2, BCL3, BCL7B, BCL9, BEND6, BFSP1, BHLHE40, BHLHE41, BICRAL, BIN1, BIRC2, BIRC3, BIRC6, BIVM, BIVM-ERCC5, BKGD, BLM, BLOC1S5,
BLOC1S5-TXNDC5, BLOC1S6, BLTP1, BLTP2, BLVRB, BMAL2, BMF, BMP2K, BMPER, BMPR1A, BMPR2, BNIP1, BOD1L1, BOLA1, BORA, BORCS5, BORCS8, BPGM, BRAF, BRAT1, BRCA1, BRCC3, BRD8, BRD9, BRF2,
BRIP1, BRIX1, BRK1, BRMS1L, BROX, BRPF1, BRWD3, BSDC1, BSG, BST2, BTAF1, BTBD1, BTBD10, BTBD19, BTBD3, BTD, BTF3, BTF3L4, BTG1, BTK, BTN2A2, BTN3A2, BTRC, BUB1B, BYSL,
BZW1, BZW2, C11orf24, C11orf65, C11orf71, C11orf91, C11orf98, C12orf57, C12orf60, C14orf119, C14orf93, C15orf62, C17orf100, C18orf32, C18orf54, C19orf33, C19orf44, C19orf47, C19orf48P, C1GALT1C1L, C1orf122, C1orf174, C1orf21, C1orf232, C1orf50,
C1QTNF6, C1S, C21orf58, C22orf46P, C2CD3, C2CD5, C2orf42, C2orf68, C2orf69, C2orf76, C2orf92, C3orf38, C3orf80, C4orf33, C4orf46, C4orf54, C5AR1, C5orf15, C5orf22, C5orf34, C6orf120, C6orf47, C6orf62, C6orf89, C8orf44,
C8orf58, C9, C9orf85, CA5B, CAAP1, CAB39L, CACNA2D1, CACNA2D3, CACNA2D4, CACNB3, CACTIN, CACUL1, CAGE1, CALCOCO1, CALD1, CALR, CALR3, CALU, CAMK2D, CAMSAP2, CAMTA1, CAND1, CAP1, CAPN10, CAPN2,
CAPN7, CAPRIN1, CAPRIN2, CAPS2, CAPZA1, CAPZA2, CARD8, CARF, CARHSP1, CARM1, CARNMT1, CARS2, CASC3, CASP7, CASP8, CASP9, CASTOR1, CAT, CATSPERD, CATSPERE, CAV1, CAVIN1, CAVIN2, CAVIN3, CBLB,
CBLN3, CBR1, CBR4, CBX1, CBX3, CBY1, CCAR1, CCDC102B, CCDC12, CCDC126, CCDC127, CCDC134, CCDC138, CCDC15, CCDC150, CCDC157, CCDC159, CCDC163, CCDC171, CCDC18, CCDC186, CCDC190, CCDC25, CCDC3, CCDC32,
CCDC33, CCDC43, CCDC57, CCDC6, CCDC61, CCDC7, CCDC77, CCDC80, CCDC82, CCDC85B, CCDC87, CCDC88A, CCDC9, CCDC90B, CCDC9B, CCL2, CCM2, CCN1, CCN5, CCNB1IP1, CCND1, CCNG1, CCNH, CCNK, CCNL1,
CCNL2, CCNO, CCNT1, CCNYL1, CCP110, CCPG1, CCT4, CCT5, CCT6A, CCT6B, CD109, CD274, CD2AP, CD2BP2, CD46, CD55, CD58, CD59, CD82, CDA, CDADC1, CDC123, CDC16, CDC20, CDC25A,
CDC25C, CDC26, CDC27, CDC37, CDC37L1, CDC40, CDC42EP2, CDC42EP4, CDC50A, CDC6, CDC7, CDC73, CDCA2, CDCA7L, CDCA8, CDH2, CDHR3, CDK1, CDK11A, CDK13, CDK16, CDK17, CDK5RAP1, CDK5RAP2, CDK6,
CDKL5, CDKN2A, CDKN2AIP, CDKN2B, CDKN2C, CDKN2D, CDV3, CEBPZ, CENPE, CENPH, CENPK, CENPL, CENPN, CENPS, CENPS-CORT, CENPU, CEP112, CEP120, CEP126, CEP128, CEP135, CEP152, CEP162, CEP19, CEP250,
CEP290, CEP350, CEP44, CEP55, CEP57, CEP57L1, CEP76, CEP83, CERS5, CERT1, CETN3, CFAP20, CFAP210, CFAP298, CFAP298-TCP10L, CFAP36, CFAP418, CFAP54, CFH, CGAS, CGGBP1, CGRRF1, CHAC2, CHAMP1, CHCHD2,
CHCHD3, CHCHD4, CHCT1, CHD1, CHD1L, CHD2, CHD6, CHD8, CHD9, CHEK2, CHERP, CHIC2, CHKB-CPT1B, CHM, CHMP1B, CHMP2B, CHMP5, CHMP7, CHN1, CHRNA1, CHRNA5, CHRNA9, CHSY1, CHSY3, CIAO1,
CIAO2A, CIB1, CINP, CIPC, CIRSR, CISD1, CISD2, CISD3, CITED2, CKAP2, CKAP5, CKS1B, CKS2, CLASP1, CLCC1, CLCF1, CLCN3, CLCN4, CLCN6, CLDN12, CLDN23, CLDN6, CLIC4, CLIP1, CLK4,
CLN3, CLNS1A, CLOCK, CLPP, CLSPN, CLTA, CLTC, CLU, CLUH, CMC1, CMPK1, CMTR1, CMTR2, CNBD2, CNBP, CNGB3, CNIH1, CNIH3, CNIH4, CNKSR3, CNOT10, CNOT12, CNOT4, CNOT6L, CNOT7,
CNOT9, CNP, CNPPD1, CNPY3, CNTLN, CNTNAP1, CNTRL, CNTROB, COA1, COA6, COA8, COG7, COG8, COIL, COL12A1, COL25A1, COL3A1, COL4A1, COL4A3, COL4A5, COL4A6, COL5A1, COL8A1, COMMD1, COMMD2,
COMMD3-BMI1, COMMD6, COMMD9, COP1, COPB1, COPB2, COPS2, COPS4, COPS8, COQ10B, COQ4, COQ5, COQ7, CORO1C, COTL1, COX11, COX14, COX15, COX16, COX20, COX4I1, COX5B, COX6A1, COX6B1, COX7A2,
COXFA4, CP, CPA4, CPAP, CPE, CPEB2, CPEB3, CPEB4, CPED1, CPLANE1, CPNE2, CPS1, CPSF1, CPSF3, CPSF4, CPSF7, CRADD, CRB1, CREB1, CREB3, CREB3L2, CREB3L4, CREB5, CREBL2, CREBZF,
CREM, CRIPAK, CRKL, CRLF3, CROT, CRTAP, CRTC2, CRYBG3, CRYGN, CSAD, CSE1L, CSKMT, CSNK1A1, CSNK1G2, CSNK1G3, CSRNP2, CSRP1, CSRP2, CSTF1, CSTPP1, CT83, CTC1, CTCF, CTDNEP1, CTDSP1,
CTDSPL2, CTH, CTNNA1, CTNNBIP1, CTR9, CTSC, CTSS, CTTNBP2NL, CUEDC1, CUL3, CUL7, CUX1, CUZD1, CXADR, CXCL2, CXCL8, CXCR4, CXXC5, CYB561A3, CYB5B, CYB5D2, CYP1B1, CYP20A1, CYP2R1, CYP39A1,
CYREN, CYSRT1, CYTH1, CYTH3, DAD1, DAPK3, DAPP1, DARS2, DAXX, DAZAP1, DBF4, DBI, DBNL, DBP, DBT, DCAF1, DCAF10, DCAF13, DCAF16, DCAF17, DCAF5, DCAF6, DCAF7, DCAF8, DCAKD,
DCBLD2, DCLRE1A, DCLRE1B, DCLRE1C, DCP1A, DCPH1, DCTN5, DCTN6, DCTPP1, DCUN1D2, DCUN1D3, DDAH1, DDB2, DDI2, DDIT3, DDIT4, DDX19B, DDX23, DDX24, DDX3X, DDX41, DDX42, DDX47, DDX54, DDX59,
DDX60L, DEDD, DENND1A, DENND2B, DENND4A, DENND4B, DENND4C, DEPDC1, DEPDC4, DEPDC7, DERA, DESI2, DGAT1, DGKA, DGKE, DGKH, DHCR24, DHFR, DHFR2, DHODH, DHPS, DHRS13, DHRS3, DHTKD1, DHX15,
DHX16, DHX29, DHX35, DHX37, DHX38, DHX8, DHX9, DIAPH1, DIAPH3, DIMT1, DIO2, DIPK2A, DIS3, DKKL1, DLD, DLEU1, DLG2, DLST, DLX1, DMAC2L, DMAP1, DMGDH, DMPK, DMRTA1, DMTF1,
DMXL2, DNAH11, DNAI4, DNAJA1, DNAJB11, DNAJB14, DNAJB2, DNAJB4, DNAJB5, DNAJC1, DNAJC10, DNAJC12, DNAJC13, DNAJC16, DNAJC17, DNAJC21, DNAJC25, DNAJC25-GNG10, DNAJC27, DNAJC3, DNAJC4, DNAJC6, DNAJC7, DNAL1, DNASE2,
DNM2, DNM3, DNMBP, DNTTIP2, DOCK4, DOCK5, DOCK7, DOK1, DOLK, DONSON, DPAGT1, DPH3, DPH5, DPH6, DPH7, DPP8, DPY19L3, DPY19L4, DPY30, DPYSL3, DR1, DRAM1, DRAM2, DRC10, DRC3,
DRC8, DRG1, DRG2, DROSHA, DSCC1, DST, DSTN, DSTYK, DTD1, DTD2, DTL, DTWD1, DUSP1, DUSP10, DUSP12, DUSP16, DUSP19, DUSP23, DUSP5, DUSP6, DUSP7, DYNC1LI1, DYNC2H1, DYNC2LI1, DYNLL1,
DYNLRB1, DYNLT1, DYNLT3, DYNLT4, DYRK3, DZANK1, E2F2, E2F7, E4F1, EAF2, EAPP, EBAG9, EBF1, ECHDC1, ECI1, ECI2, ECPAS, ECT2, ECT2L, EDEM1, EDEM2, EDEM3, EDIL3, EDN1, EDNRA,
EEA1, EED, EEF1A1, EEF1AKMT2, EEF1AKMT4-ECE2, EEF1B2, EEF1G, EEF2, EEF2K, EEF2KMT, EEFSEC, EEIG1, EEIG2, EEPD1, EFCAB11, EFCAB5, EFCAB7, EFNA4, EFNA5, EFR3A, EFTUD2, EGLN2, EGR1, EGR2, EHBP1L1,
EHF, EIF1AD, EIF1AX, EIF1B, EIF2A, EIF2AK1, EIF2AK4, EIF2B3, EIF2B4, EIF2B5, EIF2D, EIF2S1, EIF2S3, EIF3A, EIF3H, EIF3J, EIF3M, EIF4A1, EIF4E2, EIF4ENIF1, EIF4G2, EIF4G3, EIF4H, EIF5A, EIF5B,
ELAC2, ELF1, ELK4, ELL, ELMOD2, ELMOD3, ELOVL1, ELOVL5, ELP2, ELP4, EMC2, EMC4, EMC6, EMC7, EMC8, EMC9, EMP1, EMSY, ENAH, ENC1, ENO1, ENO3, ENOPH1, ENOX1, ENPP3,
ENSA, ENY2, EOGT, EP300, EPB41L2, EPB41L4A, EPC1, EPDR1, EPG5, EPHA2, EPHA5, EPHA6, EPHA7, EPHX1, EPRS1, EPS15L1, EPS8, ERAL1, ERBB4, ERBIN, ERC1, ERCC1, ERCC3, ERCC6, ERCC6L2,
ERCC8, ERG, ERGIC2, ERH, ERI2, ERLEC1, ERMP1, ERO1A, ERP29, ERRFI1, ERV3-1, ESD, ESF1, ESR2, ESRP2, ESRRA, ESYT1, ESYT2, ETFA, ETFB, ETFBKMT, ETFDH, ETHE1, ETNK1, ETS2,
ETV1, ETV3, ETV6, EVPLL, EXD1, EXD3, EXOC5, EXOC8, EXOSC1, EXOSC3, EXOSC4, EXOSC6, EXOSC9, EXT1, EXTL2, EYA3, EYA4, EYS, F3, F8, FAABTP, FAAP20, FADD, FADS1, FADS2,
FAF1, FAF2, FAM107A, FAM114A1, FAM114A2, FAM13A, FAM13C, FAM151B, FAM161A, FAM162A, FAM168B, FAM174A, FAM174B, FAM187A, FAM193A, FAM20B, FAM217B, FAM219A, FAM220A, FAM227B, FAM228B, FAM229B, FAM24B, FAM3C, FAM43A,
FAM50B, FAM53C, FAM76A, FAM76B, FAM81A, FAM91A1, FAM9B, FANCA, FANCB, FANCE, FANCG, FANCL, FANCM, FARS2, FARSB, FAS, FASN, FASTK, FASTKD1, FASTKD3, FAT1, FAT4, FAXDC2, FBF1, FBH1,
FBLN5, FBRS, FBXL13, FBXL17, FBXL18, FBXL3, FBXL5, FBXO11, FBXO15, FBXO22, FBXO30, FBXO33, FBXO34, FBXO36, FBXO38, FBXO4, FBXO42, FBXO43, FBXO46, FBXO47, FBXO48, FBXO5, FBXO7, FBXW11, FBXW2,
FBXW7, FCF1, FCHO2, FEM1B, FEN1, FER, FGD4, FGD6, FGF11, FGFR1OP2, FH, FHAD1, FHIP1A, FHIP1B, FHIP2A, FIBIN, FIBP, FIGN, FIS1, FJX1, FKBP10, FKBP14, FKBP3, FKBP7, FKTN,
FLVCR1, FLYWCH1, FLYWCH2, FMC1, FMO5, FN1, FNBP4, FNDC3A, FNTB, FOS, FOSL1, FOSL2, FOXA3, FOXC1, FOXC2, FOXE1, FOXF1, FOXL1, FOXM1, FOXN2, FOXO6, FOXP1, FOXP4, FOXRED1, FPGT,
FRA10AC1, FRAS1, FRG1, FRRS1, FRS2, FRS3, FRYL, FSCN1, FST, FTH1, FTL, FUBP1, FUCA1, FUT4, FUZ, FXR2, FZD1, FZD2, FZD4, FZD5, FZD6, FZD7, G3BP2, G6PC3, G6PD,
GAB1, GAB2, GABARAPL1, GABRE, GADD45A, GADD45B, GADD45GIP1, GALE, GALK2, GALM, GALNT1, GALNT10, GALNT7, GALT, GAN, GANC, GAPDH, GAPT, GAPVD1, GAR1, GAREM1, GARNL3, GARS1, GART, GAS1,
GAS2, GATA6, GATAD1, GATAD2A, GBA1, GBA2, GBP5, GCAT, GCFC2, GCLM, GCN1, GCSH, GDAP1, GDE1, GDF5, GDF9, GEM, GEMIN2, GEMIN5, GEMIN6, GEN1, GFM1, GFM2, GFOD1, GFOD2,
GFPT1, GGPS1, GIGYF2, GIN1, GINM1, GIPC1, GIPC2, GK5, GLA, GLB1, GLG1, GLI3, GLIPR1, GLIPR1L2, GLIS1, GLP2R, GLRX, GLS, GLT8D1, GLT8D2, GLUD1, GMCL1, GMEB2, GMPPA, GMPS,
GNAI3, GNAT2, GNB1L, GNB2, GNB4, GNG11, GNG12, GNG5, GNL2, GNPAT, GNPDA2, GNPNAT1, GNPTAB, GNS, GOLGA7, GOLIM4, GOLM2, GOLPH3, GOLPH3L, GOLT1B, GON4L, GOPC, GORASP2, GOSR2, GOT2,
GPAA1, GPATCH3, GPATCH4, GPATCH8, GPBP1, GPBP1L1, GPC5, GPD2, GPHRB, GPNMB, GPR137, GPR137C, GPR141, GPR146, GPR155, GPR161, GPR180, GPR19, GPR21, GPR37, GPRC5A, GPSM2, GPT2, GPX4, GPX8,
GRAMD1B, GRB2, GREM2, GRHPR, GRIP1, GRK4, GRK5, GRK6, GRPEL2, GRXCR2, GSDMC, GSK3A, GSK3B, GSN, GSPT1, GSR, GSS, GSTCD, GSTM3, GSTP1, GTF2A2, GTF2E2, GTF2F2, GTF2H4, GTF2H5,
GTF2I, GTF2IRD1, GTF3C2, GTF3C3, GTF3C4, GTPBP1, GTPBP2, GTPBP3, GTPBP8, GUCD1, GULP1, GVQW3, GYS1, H1-2, H1-3, H1-4, H1-5, H2AC11, H2AC12, H2AC18, H2AC20, H2AC25, H2AC4, H2AC6, H2AC7,
H2AJ, H2BC11, H2BC12, H2BC13, H2BC15, H2BC17, H2BC21, H2BC26, H2BC4, H2BC5, H2BC9, H3-3A, H3C1, H4C1, HABP4, HACD1, HACD2, HACE1, HACL1, HACL2, HADHA, HADHB, HAPLN1, HAPSTR1, HARS1,
HARS2, HAS2, HASPIN, HAT1, HAUS2, HAUS3, HAUS4, HAVCR2, HAX1, HBEGF, HBP1, HCCS, HCFC2, HCN2, HCST, HDAC3, HDDC3, HDGF, HDIP1, HEATR5A, HEATR6, HEBP1, HECTD1, HECW1, HEG1,
HELB, HELQ, HELZ, HERC1, HERC3, HERC4, HES1, HES7, HESX1, HEXB, HEXIM1, HHEX, HHIP, HIBADH, HIF1A, HIGD1A, HIGD2B, HIKESHI, HINFP, HINT1, HINT2, HINT3, HIP1, HIP1R, HIVEP1,
HJV, HLX, HMBOX1, HMCN1, HMG20A, HMGB1, HMGB2, HMGCS1, HMGN2, HMGN4, HMGN5, HMMR, HMOX2, HNRNPA0, HNRNPA1, HNRNPA2B1, HNRNPA3, HNRNPD, HNRNPDL, HNRNPF, HNRNPH3, HNRNPK, HNRNPL, HNRNPM, HNRNPR,
HNRNPU, HNRNPUL1, HNRNPUL2, HNRNPUL2-BSCL2, HOOK3, HOXA11, HOXC10, HOXC11, HOXC12, HOXC13, HOXC4, HOXC6, HOXC9, HP1BP3, HPD, HPF1, HPS3, HPS6, HRCT1, HRH1, HS3ST3B1, HS6ST3, HSD11B1L, HSD17B11, HSDL2,
HSF2, HSPA13, HSPA14, HSPA1A, HSPA1B, HSPA2, HSPA4, HSPA4L, HSPA5, HSPA9, HSPB1, HSPB2, HSPB2-C11orf52, HSPB3, HSPB8, HSPBAP1, HSPE1, HSPE1-MOB4, HTD2, HTR1D, HYAL3, HYCC1, HYI, HYKK, IARS1,
IARS2, IBTK, ICAM5, ICE2, ID1, ID2, ID3, IDE, IDH1, IDI1, IER2, IER3IP1, IER5, IFFO2, IFI27L1, IFI35, IFI44L, IFI6, IFNGR1, IFRD1, IFT122, IFT20, IFT25, IFT38, IFT57,
IFT74, IGBP1, IGF2BP3, IGFBP5, IGFBP7, IGLV3-25, IGSF10, IKBIP, IKBKB, IKBKE, IKBKG, IKZF2, IKZF5, IL13RA1, IL17B, IL17RA, IL18, IL1R1, IL1RAP, IL24, IL5, IL6ST, ILF2, ILF3, ILK,
IMMP1L, IMMT, IMP3, IMPA2, INCENP, INF2, ING1, ING3, INMT-MINDY4, INO80, INPP5A, INPP5F, INSL4, INTS1, INTS10, INTS11, INTS12, INTS13, INTS14, INTS2, INTS4, INTS5, INTS7, INTS9, INTU,
IPMK, IPO11, IPO13, IPO7, IPPK, IQCB1, IQCH, IQCN, IQGAP1, IQGAP2, IRAK2, IRF1, IRF2, IRF2BP2, IRF2BPL, IRX5, ISCA2, ISL1, ISL2, ISOC1, ISY1, ISYNA1, ITCH, ITFG2, ITGA1,
ITGA11, ITGA3, ITGA5, ITGAV, ITGB1, ITGB1BP1, ITGB3BP, ITGB8, ITGBL1, ITIH4, ITK, ITPKA, ITPKB, ITPKC, ITPR1, ITPR2, ITPRIP, ITPRIPL2, ITSN2, IVNS1ABP, IWS1, JADE1, JADE3, JAG1, JAK1,
JAK2, JAZF1, JKAMP, JMJD6, JMY, JOSD2, JPH2, JRKL, JTB, JUN, JUNB, KANSL1L, KANSL2, KAT6B, KATNBL1, KAZALD1, KBTBD4, KBTBD6, KCMF1, KCNG3, KCNJ2, KCNK1, KCNMB2, KCNN4, KCTD11,
KCTD16, KCTD2, KCTD20, KCTD3, KCTD5, KCTD9, KDM1A, KDM2A, KDM3A, KDM4A, KDM4C, KDM4D, KDM6A, KDSR, KGD4, KHDC4, KHDRBS1, KHNYN, KIAA0513, KIAA0825, KIAA0930, KIAA1143, KIAA1328, KIAA1586, KIAA2013,
KICS2, KIF11, KIF13A, KIF18B, KIF1B, KIF20A, KIF20B, KIF21A, KIF27, KIF2C, KIF5B, KIFAP3, KIFBP, KIFC2, KIN, KLF10, KLF16, KLF3, KLHDC1, KLHDC10, KLHDC3, KLHL11, KLHL20, KLHL21, KLHL23,
KLHL26, KLHL27, KLHL5, KLHL7, KLHL9, KLLN, KLRC2, KLRK1, KMT2B, KMT2E, KMT5A, KMT5C, KNOP1, KNSTRN, KNTC1, KPNA3, KPNA4, KPNA6, KRIT1, KRT7, KRT80, KRTCAP2, KXD1, KYNU, L3HYPDH,
LAMA2, LAMA4, LAMB1, LAMB3, LAMC1, LAMTOR2, LANCL1, LAPTM4A, LARP1B, LARP4B, LASP1, LATS1, LATS2, LBHD1, LBX2, LCMT2, LCORL, LDB1, LDHA, LDLR, LEMD3, LEO1, LEPR, LEPROT, LETM1,
LETM2, LGALS1, LGALSL, LGR4, LHX2, LIFR, LIG1, LIG4, LIMA1, LIMS1, LIN54, LIN7C, LIPA, LIPM, LIX1L, LMBR1L, LMBRD2, LMCD1, LMNB1, LMNTD1, LMO4, LNPEP, LNX2, LOC441493, LOC645967,
LONP1, LOX, LOXL1, LPCAT3, LPIN2, LPXN, LRBA, LRCH3, LRFN4, LRIF1, LRIG1, LRIG3, LRP11, LRP12, LRP3, LRP6, LRRC23, LRRC27, LRRC28, LRRC37A3, LRRC40, LRRC41, LRRC42, LRRC57, LRRC58,
LRRC59, LRRC8A, LRRC8B, LRRC8D, LRRCC1, LRRFIP2, LRRIQ3, LRSAM1, LRTOMT, LSG1, LSM11, LSM14B, LSM2, LSM3, LSM4, LSM5, LSM8, LTAP1, LTBP1, LTBP3, LTN1, LTV1, LUC7L2, LUC7L3, LURAP1L,
LUZP1, LYPD5, LYRM1, LYRM4, LYRM7, LYSMD1, LYSMD3, LZIC, MACF1, MACIR, MACO1, MACROD1, MAD1L1, MAD2L1BP, MAF1, MAFG, MAGEF1, MAGI1, MAGI3, MAIP1, MALSU1, MALT1, MAML1, MAML2, MAN1A1,
MAN1A2, MAN1B1, MAN2A1, MAN2A2, MAN2C1, MAP1LC3B, MAP1LC3B2, MAP2K1, MAP2K3, MAP2K4, MAP2K5, MAP2K6, MAP2K7, MAP3K12, MAP3K5, MAP3K6, MAP3K7, MAP3K8, MAP4, MAP4K3, MAPDA, MAPK10, MAPK14, MAPK1IP1L, MAPK4,
MAPK7, MAPK8IP3, MAPKAPK5, MARCHF3, MARCHF5, MARCHF6, MARCHF7, MARK1, MARK2, MARK3, MARS2, MASTL, MAT2A, MAT2B, MATCAP1, MATCAP2, MATR3, MAX, MBD2, MBD4, MBD6, MBIP, MBLAC2, MBOAT1, MBOAT7,
MBP, MBTD1, MBTPS1, MCC, MCEE, MCIDAS, MCM2, MCM3, MCM3AP, MCM9, MCRS1, MCTP1, MCTP2, MCU, MCUB, MCUR1, MDC1, MDFIC2, MDH2, MDM2, MDM4, MDN1, MEAF6, MED1, MED10,
MED11, MED13, MED14, MED17, MED18, MED20, MED21, MED23, MED25, MED27, MED31, MED4, MEF2B, MEF2D, MEGF8, MEGF9, MEIG1, MEIOSIN, MEIS2, MELK, MEOX1, MESD, MET, METTL13, METTL14,
METTL18, METTL23, METTL2B, METTL5, METTL8, MFAP1, MFAP3, MFF, MFN1, MFN2, MFSD1, MGA, MGAT2, MGAT5, MGME1, MGP, MGRN1, MGST2, MGST3, MIA2, MIB1, MIB2, MICOS10, MICOS10-NBL1, MICOS13,
MICU1, MID1IP1, MIDEAS, MIGA2, MINDY2, MINDY3, MIOS, MIPEP, MIPOL1, MIS18BP1, MISFA, MITD1, MIX23, MKKS, MKLN1, MKRN2, MLF2, MLH1, MLKL, MLLT3, MMACHC, MMADHC, MMP16, MMS22L, MN1,
MNAT1, MND1, MNT, MOB1A, MOGS, MON2, MORC3, MORN1, MOSPD1, MOSPD2, MPC1, MPC2, MPDZ, MPLKIP, MPRIP, MPZL1, MRC2, MRGBP, MRM2, MROH8, MRPL1, MRPL13, MRPL16, MRPL17, MRPL18

Transcription factor: UBN1 (ubinuclein 1)
